Organism: Homo sapiens
Source: GeneSigDB
Tissue: Pancreas
Study organism: Human
Platform: Agilent_Human1Av2
Source paper: PMID 19235837, TableS2b1

Genes (190):
ADAMTS7, ADAMTSL2, ADCY1, ADH1C, AKR7A3, ALB, ALOX5AP, ANPEP, APOC1, AQP8, ATP1B1, AZGP1, BIRC3, BPIFB2, C1QTNF5, C1S, C3, C5, C9, CABCOCO1, CCN2, CD151, CDC42EP1, CEL, CFTR,
CGB7, CHDH, CHGA, CHRD, CITED4, CLU, COL6A3, CTRL, CUZD1, CXCL12, CXCL9, DERL3, DGKZ, DUX4, EEF1B2, EIF4EBP1, EMILIN1, ERBB3, FABP5, FGFR3, FGFR4, FGL1, FKBP11, FOLR1, FOXA2,
FOXC1, FUT5, GALNT12, GATM, GCG, GFER, GMNN, GNG4, GPHB5, GPR152, GPR161, GPR39, GPT, GPX2, GPX3, GRIN1, GRIN2D, H2BC15, HEBP1, HID1, HLA-B, HLA-C, HLA-DRB3, HNF4G, HOXD3,
HPN, HPS1, IAPP, IL22RA1, IMPA2, IMPDH2, IPO4, KCNAB1, KLC2, KLK2, KLK8, KRT18, KRT19, KRT7, KRT8, KRT9, LFNG, LGALS2, LMAN1L, LTC4S, LYZ, MAP2K6, MAT2A, MGST1, MKNK2,
MLLT6, MMP7, MOAP1, MS4A4A, MT1B, MT1E, MT1G, MT1H, MT1X, MT2A, MUC20, MUC6, NANS, NUDT8, ODF1, OPN1MW, OR1E1, OR1L3, OR52N2, P2RX2, PDGFA, PGA5, PGM3, PITX3, PLA2G2A,
PLEKHG3, PNLIPRP1, POMZP3, PPP1R3F, PRODH, PRSS21, PTF1A, PTP4A3, PYCR1, RAB20, RAMP1, RARRES2, RASL10B, RASSF4, RGS1, RHOD, RNASE4, RNH1, RNPEPL1, RPL10L, RRBP1, SCTR, SEL1L, SEMA3B, SERPINA1,
SERPINA3, SERPINA5, SERPINB1, SERPINF1, SERPING1, SFRP4, SLC16A11, SLC17A4, SLC30A2, SLC39A5, SLC3A1, SLC43A1, SLC6A2, SLPI, SNX22, SOCS3, SOD2, SOD3, SPAG4, SPP1, SYT3, TACSTD2, TCIRG1, TGFBI, TIMP3,
TMED3, TMED6, TMEM89, TNFRSF12A, TNFRSF21, TNFRSF4, TPSAB1, TPST2, TRIM54, TTR, TXLNGY, UBD, WDR20, XBP1, ZNF444

Signature: Pancreas_Cavard09_233genes
Table S2b list of 969 genes  233 of which were statistically
down-regulated by more than 2.5-fold relative
to normal pancreas
